GO term: clathrin-coated vesicle
Species: Arabidopsis thaliana
Database: Gene Ontology annotations
Description: A vesicle with a coat formed of clathrin connected to the membrane via one of the clathrin adaptor complexes.
Identifier: GO:0030136
Parent terms: is a coated vesicle
Child terms with annotated genes: trans-Golgi network transport vesicle (22); clathrin-coated vesicle membrane (33); clathrin-coated endocytic vesicle (8)
Aspect: cellular component
Evidence codes: IBA biological aspect of ancestor; IDA direct assay; IEA electronic annotation

Genes annotated directly (9):
- AGD5 (ARF-GAP domain 5): is active in, IBA | located in, IDA PMID:23771894; IEA
- AT3G16270 (ENTH/VHS family protein): located in, IDA PMID:23771894; IEA
- AT3G48860 (coiled-coil protein): is active in, IBA | located in, IDA PMID:24179130; IEA
- AT4G34660 (SH3 domain-containing protein): colocalizes with, IDA PMID:28784794 | located in, IEA
- AT5G23700 (coiled-coil protein): is active in, IBA
- DL1 (dynamin-like protein): located in, IDA PMID:18344418; IDA PMID:27449211; IEA
- DL1C (DYNAMIN-like 1C): located in, IDA PMID:18344418; IEA
- PLDALPHA1 (phospholipase D alpha 1): located in, IDA PMID:10198096; IEA
- SCD1 (stomatal cytokinesis defective / SCD1 protein (SCD1)): located in, IDA PMID:24179130; IEA

Genes annotated directly: is active in, IBA | located in, IEA (18):
- AT1G03050 (ENTH/ANTH/VHS superfamily protein)
- AT1G05020 (ENTH/ANTH/VHS superfamily protein)
- AT1G14686 (ENTH/ANTH/VHS superfamily protein)
- AT1G14910 (ENTH/ANTH/VHS superfamily protein)
- AT1G25240 (ENTH/VHS/GAT family protein)
- AT1G33340 (ENTH/ANTH/VHS superfamily protein)
- AT1G68110 (ENTH/ANTH/VHS superfamily protein)
- AT2G01600 (ENTH/ANTH/VHS superfamily protein)
- AT2G01920 (ENTH/VHS/GAT family protein)
- AT2G25430 (epsin N-terminal homology (ENTH) domain-containing protein / clathrin assembly protein-like protein)
- AT4G02650 (ENTH/ANTH/VHS superfamily protein)
- AT4G25940 (ENTH/ANTH/VHS superfamily protein)
- AT4G32285 (ENTH/ANTH/VHS superfamily protein)
- AT4G40080 (ENTH/ANTH/VHS superfamily protein)
- AT5G10410 (ENTH/ANTH/VHS superfamily protein)
- AT5G35200 (ENTH/ANTH/VHS superfamily protein)
- AT5G57200 (ENTH/ANTH/VHS superfamily protein)
- AT5G65370 (ENTH/ANTH/VHS superfamily protein)

Genes annotated directly: located in, IEA (11):
AT2G43160, DL3, AT3G23350, AT3G46540, ADL6, AT3G59290, AT1G31440, AT1G08670, PLDALPHA2, AT5G11710, AT4G18060

Further genes annotated to more specific terms (34):
alpha-ADR, VAM3, SYP21, AT1G60070, AT5G11490, SGR4, AT4G35410, CLC2, GAMMA-ADAPTIN 1, VHA-A1, VSR2, VSR3, AT4G11380, HAP13, AT3G08530, SYP42, VSR1, ABCI18, AP19, AT3G51890, AT1G10730, VSR5, VSR4, AT3G56930, AT2G20760,
AT5G46630, AT4G23460, SFC, AT5G22780, SYP41, VSR6, AT3G11130, EDR1, AT1G47830
